# proventriculus intermediate layer

Organism: Drosophila melanogaster
Source: Alliance of Genome Resources curated wild-type expression

The intermediate layer of the proventriculus, with the posterior region derived from the ectodermal foregut and the anterior region from the midgut. The foregut region extends from the apex to the neck of the valve and can be divided into 3 zones of epithelium according to cellular morphology. The midgut epithelium is characterized by the presence of a prominent brush border on the apical surface, instead of the cuticle that marks the foregut.

Genes expressed here (1):
- Ppn (Papilin): (embryonic stage 17, RNA in situ) PMID:12666201; (embryonic stage 16, RNA in situ) PMID:12666201

Further genes annotated to more specific terms (1):
drd

Identifier: FBbt:00005754
Synonyms: proventriculus recurrent layer; recurrent wall of the cardia
Parent terms: is a gut epithelial section; part of proventriculus
Child terms with annotated genes: embryonic/larval proventriculus intermediate layer (1)
